Gene group: Peptidase family m16 (M16)
Species: Drosophila melanogaster
Database: FlyBase gene groups
Identifier: FBgg0001520
Child terms with annotated genes: M16 metalloendopeptidases (M16P) (5); M16 non-peptidase homologs (M16-NPH) (2)

M16 metalloendopeptidases (M16P) (5):
CG10588, CG3107, Ide, Nrd1, UQCR-C1

M16 non-peptidase homologs (M16-NPH) (2):
- UQCR-C2 (Ubiquinol-cytochrome c reductase core protein 2)
- CG8728 (uncharacterized protein)
